Organism: Gallus gallus
Source: miRDB v6.0
Method: targets predicted by MirTarget, scored from 50 to 100; a score above 80 is most likely real

Predicted targets, score 80 to 90 (4):
- FZD8 (frizzled class receptor 8)
- PPP3CA (protein phosphatase 3, catalytic subunit, alpha isozyme)
- SEH1L (SEH1 like nucleoporin)
- TRIB2 (tribbles pseudokinase 2)

Predicted targets, score 90 to 100 (5):
HS3ST2, KBTBD8, MTOR, NR6A1, SMARCA5

Transcript models since retired from RefSeq, score 80 or more (3):
XM_015295253, XM_015295615, XM_414420

microRNA: gga-miR-100-5p
